Gene set: familial
Species: Homo sapiens
Database: Harmonizome dataset GeneRIF Biological Term Annotations
Set type: biological term
Association: gene-biological term associations from literature-supported statements describing functions of genes
Measurement: association by literature curation

Genes (810):
ABCA1, ABCA3, ABCB1, ABCB11, ABCB4, ABCC6, ABCC8, ABCC9, ABCD4, ABCG5, ABCG8, ACAN, ACE, ACMSD, ACTA2, ACTG2, ACTN4, ACVRL1, ADA, ADAMTS13, ADCY5, ADIPOQ, ADRB3, AGT, AGTR1,
AHSG, AIP, AKAP9, AKT1, ALB, ALK, ALOX5AP, ALPL, ALS2, AMACR, AMIGO2, AMPD3, ANGPTL3, ANKH, ANKRD26, ANOS1, ANPEP, AP2S1, AP3B1, APBA1, APC, APC2, APEX1, APOA1, APOA2,
APOA4, APOA5, APOB, APOC3, APOE, APP, AQP4, AR, ARF6, ARHGEF28, ARL11, ARX, ASF1A, ASXL1, ATM, ATP13A2, ATP1A2, ATP1A3, ATP2C1, ATP5IF1, ATP8B1, ATXN2, ATXN3, AURKA, AVP,
AXIN2, BAAT, BABAM1, BACE1, BAG3, BAK1, BANF1, BAP1, BARD1, BCCIP, BDNF, BIN1, BMPR2, BRAF, BRCA1, BRCA2, BRIP1, BTNL2, C1GALT1C1, C1QA, C1QC, C3, C5AR1, C5AR2, C9orf72,
CACNA1A, CACNA1C, CACNA1S, CACNA2D1, CACNB2, CALCA, CALM1, CALM3, CALR, CARD14, CASP10, CASP4, CASP6, CASP8, CASR, CBL, CCL2, CCL3, CCM2, CCND1, CCR5, CCS, CD14, CD2, CD36,
CD38, CD46, CDC73, CDH1, CDH8, CDK4, CDKN1B, CDKN2A, CDKN2B, CEBPA, CETP, CFHR1, CFHR3, CFHR5, CHD7, CHEK2, CHMP2B, CHRFAM7A, CHRM2, CHRM3, CHRNA7, CHST14, CKM, CLCN2, CLDN16,
CLDN19, CLIC4, CLPTM1L, CLRN1, CLU, CNTF, CNTN1, CNTNAP2, COL11A1, COL1A1, COL1A2, COL2A1, COL4A1, COL4A2, COL4A3, COL4A4, COL4A5, COL7A1, COL8A1, COL8A2, COLQ, COMP, COMT, COQ10A, COQ2,
COX7B, CPA6, CPB2, CRABP2, CREB1, CRP, CRYAB, CSF1R, CSF2RA, CSMD3, CSNK1D, CSNK1G2, CTLA4, CTNNAL1, CTSB, CTSD, CXCL10, CXCL8, CXCL9, CXCR4, CYLD, CYP11B1, CYP11B2, CYP17A1, CYP19A1,
CYP1A2, CYP1B1, CYP2C19, CYP3A4, DACH1, DAO, DCTN1, DEL17Q12, DEPDC5, DES, DGKH, DHDH, DICER1, DIO2, DISC1, DLG5, DMRT1, DNAAF4, DNMT1, DPP6, DRD2, DTNBP1, EFEMP1, EFNB1, EGFR,
EGLN1, EIF2AK4, EIF4G1, ELANE, ELAVL1, ELMOD2, ELN, ELOVL4, ELP1, EMD, EMSY, ENOX1, EP300, EPAS1, EPHB6, EPO, EPOR, EQTN, ERAP1, ERBB2, ERCC4, ERG, ESR1, ETM2, EXO1,
EXT1, EYA1, EZH2, F2, F5, F7, FABP2, FABP4, FADS3, FANCA, FANCD2, FANCI, FANCL, FANCM, FASLG, FBN1, FCGR1A, FGF23, FGF8, FGFR2, FGFR3, FH, FHL1, FLCN, FLNA,
FMR1, FN1, FOXC2, FOXE1, FOXL2, FOXP1, FOXP2, FURIN, FUS, FXN, FZD4, GABBR1, GABRA1, GABRA4, GABRB3, GABRE, GABRG2, GABRQ, GALNT12, GALNT3, GATA2, GATA3, GATA4, GATA5, GBA1,
GCG, GCH1, GCK, GDF6, GFAP, GH1, GHR, GHRHR, GHRL, GIGYF2, GIP, GJA5, GJB2, GJB6, GLI3, GNA11, GNA12, GNAL, GNAS, GNLY, GNRH1, GNRHR, GPR143, GPX1, GRN,
GSN, GSTO1, GSTP1, GUCY2C, GZMB, HAMP, HDAC1, HEPACAM, HESX1, HFE, HIF1A, HLA-A, HLA-B, HLA-DPB1, HLA-DQB1, HLA-DRB1, HNF1A, HNF1B, HNRNPA1, HNRNPA2B1, HOXB13, HOXB3, HOXD3, HRAS, HS1BP3,
HSPA1B, HTR2A, HTRA2, HTT, ID1, ID2, IFNG, IGF1, IGF1R, IGF2, IGFBP3, IKBKG, IL10, IL12B, IL15, IL1B, IL1RN, IL2, IL2RA, IL36RN, IL4, INF2, INS, IRF6, IRF8,
IRS1, ITM2B, ITPR1, JAG1, JAK2, KCNA5, KCNA7, KCNE2, KCNH2, KCNJ11, KCNJ2, KCNJ5, KCNK3, KCNQ1, KCNQ2, KCNQ3, KHDC3L, KIF11, KIF1B, KIF3A, KISS1R, KIT, KITLG, KLHL3, KRAS,
KRIT1, KRT19, LAMP1, LCAT, LCE3B, LCE3C, LDLR, LDLRAP1, LEMD3, LEP, LGI1, LGI4, LHX4, LIMK1, LINGO1, LIPE, LMNA, LMX1B, LOC643387, LOX, LOXHD1, LOXL2, LPA, LPL, LRFN5,
LRP1, LRP5, LRP6, LRP8, LRRK2, LSP1, LYZ, MADD, MAOA, MAP2K2, MAP3K1, MAPT, MC2R, MDM2, MECOM, MEFV, MEIS1, MEN1, MET, MGMT, MICA, MID1, MIR126, MIR146A, MIR17,
MIR181A1HG, MIR184, MIR191, MIR20B, MIR27A, MLH1, MLH3, MMP1, MMP3, MMP9, MNX1, MOG, MPG, MPL, MPO, MRAP, MSH2, MSH6, MSMB, MT-ND4L, MT1X, MTHFR, MTOR, MTTP, MTUS1,
MUC5B, MUTYH, MYBPC3, MYCN, MYH3, MYH6, MYH7, MYH8, MYH9, MYL2, MYL3, MYO1E, MYOZ1, MYOZ2, MYP3, NAT2, NCSTN, NDN, NDP, NEIL1, NEIL2, NF1, NF2, NFE2, NFKB1,
NIPBL, NKX2-5, NLRP1, NLRP12, NLRP3, NLRP7, NOD2, NOL3, NOP56, NOTCH1, NOTCH3, NPHP1, NPHS2, NPPA, NPR1, NPR2, NPR3, NQO1, NR1H3, NR1H4, NR3C1, NR4A2, NR4A3, NR5A1, NRAS,
NSD1, NUMA1, OIT3, OPTN, OSBPL10, OSMR, PAEP, PALB2, PALLD, PARK7, PAX2, PAX6, PAX9, PCDH19, PCSK9, PDCD10, PDE11A, PDE4D, PDE7B, PDGFB, PDGFRA, PDGFRB, PDX1, PDYN, PER1,
PER2, PFN1, PGR, PHEX, PHF6, PHOX2B, PIEZO1, PIK3CA, PIK3R1, PIK3R2, PINK1, PITX2, PITX3, PKD1, PKD2, PLA2G2A, PLA2G4A, PLN, PMS2, PNPLA2, POLD1, POLE, POLG, POMC, PON1,
PON2, PON3, POT1, POU3F4, PPARA, PPARG, PPARGC1A, PPARGC1B, PPBP, PRF1, PRKAG2, PRKAR1A, PRKCG, PRKN, PRLR, PRNP, PROC, PROP1, PROX1, PRRT2, PRSS1, PSEN1, PSEN2, PSENEN, PSMB4,
PTCH1, PTGER2, PTGIS, PTGS1, PTGS2, PTH1R, PUS1, PYCARD, RAB27A, RAD50, RAD51, RAD51C, RAD51D, RANBP2, RARB, RASSF1, RB1, RBAK, RBP4, RDH5, REEP1, RERGL, RET, RGS17, RNASEL,
RNASET2, RNF19A, ROBO2, RUNX1, RXRG, RYR1, RYR2, S100A12, SAA1, SALL1, SAMHD1, SCARB1, SCD, SCN1A, SCN1B, SCN2A, SCN4A, SCN5A, SCN9A, SDHB, SDHC, SDHD, SELP, SEM1, SERPINE1,
SERPINI1, SFTPA2, SFTPC, SGCD, SGCE, SH2D1A, SHBG, SHH, SHOX, SIGMAR1, SIVA1, SLC10A2, SLC16A2, SLC1A2, SLC20A2, SLC22A6, SLC25A4, SLC29A3, SLC34A1, SLC34A2, SLC4A1, SLC5A2, SLC6A3, SLC6A4, SLX4,
SMAD2, SMAD3, SMAD4, SMARCB1, SMARCE1, SMUG1, SNCA, SOD1, SOD2, SORT1, SP110, SPG11, SPI1, SPINK1, SPTLC2, SQSTM1, SREBF1, SREBF2, SRGN, SRP72, SRSF3, SRY, SSB, STAT1, STK39,
STMN2, STOML2, STX11, STX16, STX1A, STXBP2, SULT1A1, SUMO1, SYT11, TACR3, TAF15, TAFAZZIN, TARDBP, TBC1D1, TBC1D24, TBK1, TBXT, TCF12, TCF7L2, TCOF1, TDG, TERC, TERF2IP, TERT, TET2,
TF, TFAP2B, TG, TGFB1, TGFBR1, THAP1, THBD, THBS1, THPO, THRB, TIMP1, TIMP2, TJP2, TLR2, TLR4, TMEM127, TMPRSS2, TNC, TNF, TNFRSF11A, TNFRSF11B, TNFRSF1A, TNFRSF1B, TNFSF11, TNFSF13B,
TNNC1, TNNI2, TNNI3, TNNT2, TOMM40, TOR1A, TOX3, TP53, TP63, TPH2, TPM1, TPM2, TRAF1, TREX1, TRIB1, TRPA1, TRPC6, TRPM4, TRPM6, TRPM7, TRPS1, TRPV5, TSHR, TSPAN12, TTN,
TTPA, TTR, TUBA1A, TUBB4A, TWNK, TXNIP, TXNRD1, UBE3A, UBQLN2, UIMC1, UMOD, UNC13B, UNC13D, UNC5C, UNG, UROD, USF1, VAPB, VCP, VDR, VEGFA, VHL, VPS35, VSX1, WFS1,
WNK4, WNT10B, WNT7A, WT1, XDH, XIAP, XRCC1, ZIC3, ZNF280D, ZNF408
